microRNA set: GO0042340 keratan sulfate catabolic process
Species: Homo sapiens
Database: miEAA, miRWalk GO mature

microRNAs (11):
hsa-let-7b-5p, hsa-miR-103a-3p, hsa-miR-107, hsa-miR-124-3p, hsa-miR-155-5p, hsa-miR-21-5p, hsa-miR-23b-3p, hsa-miR-26b-5p, hsa-miR-335-5p, hsa-miR-484, hsa-miR-615-3p
